GO term: phosphatidate cytidylyltransferase activity
Species: Aspergillus nidulans FGSC A4
Database: Gene Ontology annotations
Description: Catalysis of the reaction: CTP + phosphatidate = diphosphate + CDP-diacylglycerol.
Identifier: GO:0004605
Synonyms: CDP-diacylglycerol synthase activity; CDP-diglyceride diphosphorylase activity; CDP-diglyceride pyrophosphorylase activity; CDP-diglyceride synthase activity
Parent terms: is a cytidylyltransferase activity
Aspect: molecular function
Evidence codes: IBA biological aspect of ancestor; IEA electronic annotation

Genes annotated directly (2):
- ANIA_00716 (phosphatidate cytidylyltransferase): enables, IBA; IEA
- cds1 (phosphatidate cytidylyltransferase): enables, IBA; IEA
